Organism: Macaca mulatta
Source: Gene Ontology annotations
Aspect: biological process
Evidence codes: IBA biological aspect of ancestor; IEA electronic annotation

Genes annotated directly (1):
- TSPOAP1 (TSPO associated protein 1): involved in, IEA

Genes annotated directly: involved in, IBA (5):
CASK HCRT LOC114675624 MCTP1 MCTP2

Further genes annotated to more specific terms (39):
BGLAP CACNB4 CSPG5 DTNBP1 DVL1 FBXL20 FBXO45 GGCX GPER1 GPR151 GPR158 LRRK2 NLGN1 PNKD PREPL PRKCB PRKCG PRKN RAB3A RAP1A RAP1B RIMS1 RIMS2 RIMS3 SLC4A8
SNAPIN STX1A STX1B STXBP5L SV2B SV2C SYN1 SYT1 SYT13 SYT2 SYT5 SYT8 VPS18 WNT7A

GO term: regulation of neurotransmitter secretion
Any process that modulates the frequency, rate or extent of the regulated release of a neurotransmitter from a cell.
Identifier: GO:0046928
Parent terms: is a modulation of chemical synaptic transmission; is a regulation of neurotransmitter transport; is a regulation of secretion by cell
Regulates: regulates neurotransmitter secretion
Child terms with annotated genes: positive regulation of neurotransmitter secretion (7); negative regulation of neurotransmitter secretion (3); regulation of spontaneous neurotransmitter secretion (2); regulation of synaptic vesicle exocytosis (31)
